Renal dysplasia and retinal aplasia (disorder)
Homo sapiens, DisGeNET, all sources

UMLS: C0403553
Class: Disease or Syndrome

Score 0.3 or more (12):
- IQCB1 (IQ motif containing B1)
- NPHP1 (nephrocystin 1)
- CEP290 (centrosomal protein 290)
- NPHP4 (nephrocystin 4)
- WDR19 (WD repeat domain 19)
- SDCCAG8 (SHH signaling and ciliogenesis regulator SDCCAG8)
- NPHP3 (nephrocystin 3)
- CEP164 (centrosomal protein 164)
- INVS (inversin)
- SCLT1 (sodium channel and clathrin linker 1)
- IFT54 (intraflagellar transport 54)
- POC1B (POC1 centriolar protein B)

Score 0.1 to 0.3 (1):
TMEM218

Score below 0.1, mostly text-mined (7):
ALDH3A2, RPGR, HNF1B, UMOD, DNAJC13, RPGRIP1L, INF2
